TRIAMTERENE
Homo sapiens, Probes & Drugs

Targets (45):
- ALDH1A1 (aldehyde dehydrogenase 1 family member A1): biochemical pActivity 4.78
- ALOX12 (arachidonate 12-lipoxygenase, 12S type): biochemical pActivity 5.05
- APEX1 (apurinic/apyrimidinic endodeoxyribonuclease 1): biochemical pActivity 4.45
- CASP1 (caspase 1): biochemical pActivity 4.9
- CASP7 (caspase 7): biochemical pActivity 4.9
- CHRM1 (cholinergic receptor muscarinic 1): biochemical pActivity 8.66
- CSNK1A1 (casein kinase 1 alpha 1): biochemical pActivity 4.43
- CSNK1D (casein kinase 1 delta): biochemical pActivity 4.44
- CSNK1E (casein kinase 1 epsilon): biochemical pActivity 4.57
- CTSG (cathepsin G): cellular pActivity 5.13
- CYP1A2 (cytochrome P450 family 1 subfamily A member 2): biochemical pActivity 5.3
- CYP2D6 (cytochrome P450 family 2 subfamily D member 6 (gene/pseudogene)): cellular pActivity 5.0
- CYP3A4 (cytochrome P450 family 3 subfamily A member 4): biochemical pActivity 4.4
- GAA (alpha glucosidase): biochemical pActivity 4.5
- GLA (galactosidase alpha): biochemical pActivity 4.5
- GMNN (geminin DNA replication inhibitor): biochemical pActivity 4.45
- HIF1A (hypoxia inducible factor 1 subunit alpha): biochemical pActivity 4.55
- HPGD (15-hydroxyprostaglandin dehydrogenase): biochemical pActivity 5.4
- HSD17B10 (hydroxysteroid 17-beta dehydrogenase 10): biochemical pActivity 5.4
- IMPA1 (inositol monophosphatase 1): biochemical pActivity 4.93
- JAK2 (Janus kinase 2): cellular pActivity 5.34
- KDM4E (lysine demethylase 4E): biochemical pActivity 5.2
- LEF: biochemical pActivity 4.95
- LMNA (lamin A/C): biochemical pActivity 6.1
- MTOR (mechanistic target of rapamycin kinase): cellular pActivity 4.78
- NFKB1 (nuclear factor kappa B subunit 1): biochemical pActivity 6.65
- NFO: biochemical pActivity 5.25
- OPRM1 (opioid receptor mu 1): biochemical pActivity 4.65
- PAH (phenylalanine hydroxylase): biochemical pActivity 5.52
- PDE4A (phosphodiesterase 4A): biochemical pActivity 4.68
- PDE4D (phosphodiesterase 4D): biochemical pActivity 4.62
- PHKA2 (phosphorylase kinase regulatory subunit alpha 2): biochemical pActivity 4.8
- PKM (pyruvate kinase M1/2): biochemical pActivity 4.9
- PMP22 (peripheral myelin protein 22): biochemical pActivity 4.52
- PTPN11 (protein tyrosine phosphatase non-receptor type 11): biochemical pActivity 5.2
- PTR1: biochemical pActivity 5.47
- RORC (RAR related orphan receptor C): biochemical pActivity 4.85
- SCNN1A (sodium channel epithelial 1 subunit alpha): blocker; biochemical pActivity 5.3; drug target
- SCNN1B (sodium channel epithelial 1 subunit beta): blocker; biochemical pActivity 5.3; drug target
- SCNN1D (sodium channel epithelial 1 subunit delta): inhibitor
- SCNN1G (sodium channel epithelial 1 subunit gamma): blocker; biochemical pActivity 5.3; drug target
- SLC6A2 (solute carrier family 6 member 2): biochemical pActivity 4.79
- SMN1 (survival of motor neuron 1, telomeric): biochemical pActivity 5.2
- TP53 (tumor protein p53): biochemical pActivity 4.9
- TSHR (thyroid stimulating hormone receptor): biochemical pActivity 5.9
